TMEM44
Homo sapiens, miEAA, miRTarBase mature

microRNAs (37):
- hsa-miR-124-3p
- hsa-miR-138-2-3p
- hsa-miR-25-3p
- hsa-miR-25-5p
- hsa-miR-32-5p
- hsa-miR-3613-3p
- hsa-miR-3616-5p
- hsa-miR-363-3p
- hsa-miR-367-3p
- hsa-miR-371b-5p
- hsa-miR-373-5p
- hsa-miR-374b-3p
- hsa-miR-377-5p
- hsa-miR-4287
- hsa-miR-4325
- hsa-miR-4469
- hsa-miR-4524a-5p
- hsa-miR-4524b-5p
- hsa-miR-455-3p
- hsa-miR-4685-3p
- hsa-miR-4713-5p
- hsa-miR-4795-5p
- hsa-miR-548c-3p
- hsa-miR-573
- hsa-miR-6086
- hsa-miR-616-5p
- hsa-miR-627-3p
- hsa-miR-629-3p
- hsa-miR-6499-3p
- hsa-miR-6516-5p
- hsa-miR-658
- hsa-miR-6752-3p
- hsa-miR-6867-3p
- hsa-miR-7113-3p
- hsa-miR-7703
- hsa-miR-92a-3p
- hsa-miR-92b-3p
